Organism: Bos taurus
Source: Gene Ontology annotations
Aspect: biological process
Evidence codes: IBA biological aspect of ancestor; IEA electronic annotation; ISS sequence or structural similarity

Genes annotated directly (7):
- DNAJC24 (DnaJ heat shock protein family (Hsp40) member C24): involved in, IEA
- DPH1 (diphthamide biosynthesis 1): involved in, IEA; ISS; IBA
- DPH2 (diphthamide biosynthesis 2): involved in, IEA; IBA; ISS
- DPH3 (diphthamide biosynthesis 3): involved in, IEA; ISS; IBA
- DPH5 (diphthamide biosynthesis 5): involved in, IEA; ISS
- DPH6 (diphthamine biosynthesis 6): involved in, IBA; IEA
- DPH7 (diphthamide biosynthesis 7): involved in, IEA

GO term: protein histidyl modification to diphthamide
The modification of peptidyl-histidine to 2'-(3-carboxamido-3-(trimethylammonio)propyl)-L-histidine, known as diphthamide, found in translation elongation factor EF-2. The process occurs in eukaryotes and archaea but not eubacteria.
Identifier: GO:0017183
Synonyms: peptidyl-diphthamide anabolism from peptidyl-histidine; peptidyl-diphthamide biosynthetic process from peptidyl-histidine; peptidyl-diphthamide formation from peptidyl-histidine; peptidyl-diphthamide synthesis from peptidyl-histidine
Parent terms: is a protein modification process
